microRNA set: NONHSAG051582
Species: Homo sapiens
Database: miEAA, NPInter precursor

microRNAs (2):
- hsa-mir-122
- hsa-mir-6766
